GO term: peptidoglycan catabolic process
Species: Danio rerio
Database: Gene Ontology annotations
Description: The chemical reactions and pathways resulting in the breakdown of peptidoglycans, any of a class of glycoconjugates found in bacterial cell walls and consisting of long glycan strands of alternating residues of beta-(1,4) linked N-acetylglucosamine and N-acetylmuramic acid, cross-linked by short peptides.
Identifier: GO:0009253
Synonyms: murein catabolic process; murein catabolism; peptidoglycan breakdown; peptidoglycan catabolism; peptidoglycan degradation
Parent terms: is a peptidoglycan metabolic process; is a glycosaminoglycan catabolic process
Aspect: biological process
Evidence codes: IEA electronic annotation

Genes annotated directly (2):
- lygl2 (lysozyme g-like 2): involved in, IEA
- pglyrp6 (peptidoglycan recognition protein 6): involved in, IEA
